HES5 (hes family bHLH transcription factor 5)
Homo sapiens, ChEA3 tissue library, innate immunity

Content: genes co-expressed with the factor in samples of this tissue

Co-expressed genes (300):
CRABP1, TUBB3, ASCL1, TENM1, TAGLN3, FLRT3, FGFBP3, CNTN2, EDNRB, TMEFF2, MASP1, IGFBPL1, PCDHA11, DCC, NHLH1, RHBDL3, FSTL5, DNALI1, PCLO, CIMAP3, NEUROG2, SCN3A, POU3F4, PCDH17, TMSB15A,
TCEAL5, FIGN, CLVS2, KIF21A, TTYH1, THSD7A, RELN, TOX3, RFX3, CRISPLD1, SOX1, SNCAIP, GRIA4, ROBO2, PCDHA6, VGLL3, CSRNP3, BEX1, POU3F2, MLF1, TMEM47, KIT, WNT7A, SOX9, ELAVL2,
BEX2, TDRP, CADM3, THBS4, TAC1, PPP1R9A, NTRK2, PPP1R3C, IGSF11, PFN2, PCDH10, ZIC3, KCND2, PCYT1B, NCKAP5, NUDT10, SOX11, NHLH2, PAK3, TMEFF1, PLP1, GPM6B, NBEA, PCDH18, PHF21B,
MAP6, GRIA3, LRP2, CNTN1, CDO1, TFAP2B, LRRC4C, WNT3, ABAT, ZNF608, AFDN, ERBB4, PPFIA2, DRC1, KIAA1549L, HEY2, AKAP6, HNRNPA3P6, ASXL3, WNK3, MID1, FIBIN, LRCH2, PARD3B, CFDP1,
DCX, UNC5D, PLCH1, EFNB2, GNG4, ADGRV1, MAP2, NFIA, SYT1, RP3-403A15.5, KIF1A, PDE9A, CPLX2, CETN2, MAGI1, NR3C2, AFAP1, ZNF711, CADM4, MMP16, DACH1, LRP4, SGCB, LHFPL6, ANKRD50,
NRG3, LRATD2, MMP15, FAT3, BRINP3, KIF1B, RFTN2, ADCYAP1R1, SOX4, DIRAS1, SLC16A14, MAL2, ADCY1, NEO1, PEG3, MYO16, HMGCS1, FAT4, PCDH15, KIF5A, SCHIP1, PLPPR4, CACHD1, DDAH1, PAX3,
FNBP1L, AUTS2, GRM5, PCDHB2, MYEF2, CTNND2, XKR7, ZIC1, VANGL2, MAPK10, RUNX1T1, TMEM178B, PTPRN2, TRIM45, RCN1, TMTC2, NOVA2, C14orf132, CXADR, ROBO1, EPHA5, ADGRG1, ID4, PDE3A, LIFR,
TUSC3, RFX4, CASD1, RUFY3, RAB3C, UNC13A, TCEAL3, MAGI3, LDB2, ZFHX4, MTURN, LIPG, RCN2, CACNA2D1, MTCL3, SEPTIN3, CDKL2, UBE2H, PTPN21, STOX2, CRIP2, PDE1C, IRX2, NYAP1, LRRN3,
PCDH7, SDK1, CASK, PCDHB10, ATP1A2, WNK2, EPB41L4B, EML5, LRRIQ1, CCDC181, ADGRL3, SLC35F1, RP11-114H7.1, RBFOX1, CXXC4, CTNNA2, SERTAD4, DIRAS3, MPDZ, TUBB2B, NOL4, CPNE4, GPC2, ADGRB3, FZD3,
NES, DPP10, FGFR3, SCRN1, APP, SV2A, MEX3A, TMEM200C, MIR9-1HG, NFIB, CTNNA3, EBF2, CEP250, COL4A5, LRRC7, MBOAT2, GREB1L, NCBP2, RND2, NEUROD6, GRIA2, HMGCLL1, CFAP45, SLITRK6, FZD10,
ZIC5, CDH2, SLITRK1, KCNQ2, OLFM3, NUDT11, HABP4, IGSF3, NAP1L2, MAGI2, PNMA8A, MYCN, LRP6, NMNAT2, CCDC112, QKI, PPP2R2B, DNER, ST8SIA2, BRSK2, IRX1, GOLGA2P10, CRMP1, LRIG1, SPHKAP,
UBE2QL1, CD24, CELSR3, PIK3R3, FAM171A1, RCOR2, GPR161, CHST3, NPY5R, MCF2L, DZIP1, HEY1, KLHL23, MAP1B, CDK5R1, MYH10, POU3F3, NCAN, MDGA2, ZNF536, PCDHB5, STK39, CHL1, MEGF10, TRIM2
